Organism: Homo sapiens
Source: Human Phenotype Ontology gene annotations

Genes with this phenotype in their diseases (16):
- DVL1 (dishevelled segment polarity protein 1): Autosomal dominant Robinow syndrome (ORPHA:3107, occasional)
- DVL3 (dishevelled segment polarity protein 3): Autosomal dominant Robinow syndrome (ORPHA:3107, occasional)
- FZD2 (frizzled class receptor 2): Autosomal dominant Robinow syndrome (ORPHA:3107, occasional)
- IL11RA (interleukin 11 receptor subunit alpha): craniosynostosis and dental anomalies (OMIM:614188, 1/3)
- KRT16 (keratin 16): Pachyonychia congenita (ORPHA:2309, frequent)
- KRT17 (keratin 17): Pachyonychia congenita (ORPHA:2309, frequent)
- KRT6A (keratin 6A): Pachyonychia congenita (ORPHA:2309, frequent)
- KRT6B (keratin 6B): Pachyonychia congenita (ORPHA:2309, frequent)
- LMX1B (LIM homeobox transcription factor 1 beta): Nail-patella syndrome (ORPHA:2614, frequent)
- LRP4 (LDL receptor related protein 4): Sclerosteosis (ORPHA:3152, very frequent)
- NXN (nucleoredoxin): Autosomal recessive Robinow syndrome (ORPHA:1507, frequent)
- ROR2 (ROR family WNT receptor 2): Autosomal recessive Robinow syndrome (ORPHA:1507, frequent)
- SOST (sclerostin): Sclerosteosis (ORPHA:3152, very frequent)
- TFAP2A (transcription factor AP-2 alpha): Branchio-oculo-facial syndrome (ORPHA:1297, frequent)
- TP63 (tumor protein p63): ADULT syndrome (ORPHA:978, very frequent)
- WNT5A (Wnt family member 5A): Autosomal dominant Robinow syndrome (ORPHA:3107, occasional)

Phenotype: Fingernail dysplasia
An abnormality of the development of the fingernails.
Identifier: HP:0100798
Synonyms: Abnormal fingernail development; Dysplastic fingernails
Parent terms: is a Abnormal fingernail morphology; is a Nail dysplasia
